# FOXA2 (forkhead box A2)

Organism: Homo sapiens
Source: ChEA3 tissue library, endocrine glands
Content: genes co-expressed with the factor in samples of this tissue

Co-expressed genes (300):
FOLR1, CIMAP1C, BCAM, ZBED2, MMP28, AGER, RPL39P40, AGR3, ST6GALNAC2, GPX3, ID4, BMP7, FMOD, PRAG1, NR4A1, FOS, KLF5, EGR1, LTBP4, CRABP1, CFAP126, GALNT18, CLDN3, ATF3, CPE,
PLAAT2, VSIG2, JUND, HTRA3, CAV2, SDC2, FOXJ1, FOSB, APMAP, CDH16, PPP1R14C, SRF, CSGALNACT1, ID1, EMP1, HSD17B6, ZFP36L2, MMP15, EPB41L4B, SCNN1A, AMY1C, SOX9, ARHGAP6, EDARADD, ZDHHC11B,
CLIC3, TPPP, C6orf118, C16orf89, SYNDIG1, LHFPL1, TPD52, SORD, EGR2, GPRC5A, RIOX2, ABHD12, SLC43A3, MSLN, TRIB1, AIF1L, MATN2, WFS1, OLFML2A, GRAMD2B, COL23A1, SLC4A11, LIMK2, CCR3, ALDH1A1,
CAV1, TNFRSF11B, HTR1E, PGF, PRKCZ, ECRG4, CD81, BANF2, GJB6, CD24, TG, FOXE1, HIRA, PDIA3, BNIP3P18, CCL21, CCN2, BTG2, KCNA1, SCNN1B, RP11-1348G14.6, GLCCI1, CTD-3116E22.6, EPCAM, RGS14,
NKX6-1, SYNPR, CAPSL, RTN4RL2, ASAH1, CLIC5, BPIFA2, VEGFC, ESAM, GRID1, JUP, TEKT1, RAB11B, LY75, PI4K2B, SOD3, TSHR, SYT8, CDR2, LPCAT2, AC009237.17, AC009238.7, TMPRSS13, SLC20A2, ZSCAN18,
EGR3, SEMA4A, HSP90B1, AF241726.2, CWH43, TES, PRDM16, TMEM125, ZFP36, BMP2, C16orf96, SF1, FAAH, KIF12, KRT18, RP11-529A4.4, EPS8L2, TAPBPL, TMEM50B, RNASET2, SMOC2, FCGBP, ZMIZ1, KIT, SLC26A7,
KCTD10, OR7E102P, TFF3, SMR3A, PCP4, CIMAP3, SELE, REEP5, IGFBPL1, SLC66A2, GJD3, OTOS, RTN3, GBP1, C1orf210, SLC25A42, UBTFL5, SCNN1G, KLF6, SPATA19, TMEM123, DYNC2I2, CPXM1, RORC, TPMT,
PATZ1, NUAK2, TDRP, TMEM171, TPO, ANXA9, KRT86, SLC16A5, CIMIP2C, SLC1A1, WFDC2, PTPN21, LGI3, TNS4, ANGPTL1, KRT8, CLCNKB, UBC, CPAMD8, KLHDC7A, CRIP2, MAGOH2P, SLC38A10, IER2, TXNL1,
FAM167A, KRT18P13, RUSF1, AP000351.13, SKI, CCL8, RIMS4, FAM181A, ATOH8, SELENBP1, EEF1G, UTS2R, NT5C2, CRY2, AMN, TMT1A, PBX4, VIM, CCNI, DSTN, PARD6G, EPS8L1, TCTA, GAL3ST3, CDC42EP2,
CELSR2, CPQ, DOC2GP, SEPHS1P6, EIF3L, CDC50B, IGFBP4, TMEM9B, IRF2BP2, CCDC85A, SNTA1, MBD6, PLXNB1, MYADM, PLEKHO2, SOCS3, TOMM20, RP11-681L4.1, EMC10, MARCKSL1, TSHZ3, MT1F, IL22RA1, LTBP3, HSD17B3,
SPACA5, SPINT2, KCTD15, UBTF, MYLIP, FAM218A, EPHB1, LGR6, DUSP14, PRUNE1, CAPN1, ZBTB2, PRSS8, IFT140, OR2T8, IPCEF1, CTBP2, TSPAN1, GRAMD2A, SYNCRIP, TPT1, VANGL2, RP11-57G22.1, SMAD7, LINC03041,
LRIG1, PRR15L, RPS3A, PRSS16, LMNA, AKT2, DUT, PTMA, TRAM1L1, PEF1, SMAD6, IYD, AC009237.16, TXNDC11, APH1A, OCA2, MTERF4, MLNR, CYB5D1, CNN2, SEMA3D, PJVK, NKX2-1, F11R, ACVR1
